# poly(A)-specific ribonuclease activity

Organism: Candida albicans SC5314
Source: Gene Ontology annotations
Aspect: molecular function
Evidence codes: IBA biological aspect of ancestor; IEA electronic annotation

Catalysis of the exonucleolytic cleavage of poly(A) to 5'-AMP.

Genes annotated directly (4):
- POP2 (CCR4-NOT core DEDD family RNase subunit): enables, IEA; IBA
- CAALFM_C602580WA (RNA exonuclease): enables, IBA
- CAALFM_C109070WA (poly(A)-specific ribonuclease): contributes to, IBA
- CCR4 (CCR4-NOT core exoribonuclease subunit): enables, IEA

Identifier: GO:0004535
Synonyms: poly(A)-specific RNase activity
Parent terms: is a 3'-5'-RNA exonuclease activity
